microRNA set: interleukin-11 binding (GO:0019970)
Species: Homo sapiens
Database: miEAA, GO Annotations indirect mature

microRNAs (92):
- hsa-let-7a-5p
- hsa-let-7b-5p
- hsa-let-7c-3p
- hsa-let-7c-5p
- hsa-let-7d-5p
- hsa-let-7e-5p
- hsa-let-7f-5p
- hsa-let-7g-5p
- hsa-let-7i-5p
- hsa-miR-1184
- hsa-miR-124-3p
- hsa-miR-125b-5p
- hsa-miR-126-5p
- hsa-miR-1277-3p
- hsa-miR-1292-3p
- hsa-miR-1304-3p
- hsa-miR-1307-3p
- hsa-miR-1537-3p
- hsa-miR-1915-3p
- hsa-miR-192-5p
- hsa-miR-202-3p
- hsa-miR-2052
- hsa-miR-215-5p
- hsa-miR-219a-1-3p
- hsa-miR-221-5p
- hsa-miR-23a-3p
- hsa-miR-331-5p
- hsa-miR-335-3p
- hsa-miR-346
- hsa-miR-34a-5p
- hsa-miR-34b-3p
- hsa-miR-34c-5p
- hsa-miR-3619-3p
- hsa-miR-4284
- hsa-miR-4330
- hsa-miR-4418
- hsa-miR-4438
- hsa-miR-4458
- hsa-miR-4500
- hsa-miR-451a
- hsa-miR-4529-5p
- hsa-miR-4638-5p
- hsa-miR-4678
- hsa-miR-4695-3p
- hsa-miR-4722-3p
- hsa-miR-4726-3p
- hsa-miR-4738-3p
- hsa-miR-4753-3p
- hsa-miR-4768-5p
- hsa-miR-4793-5p
- hsa-miR-4795-3p
- hsa-miR-495-3p
- hsa-miR-509-3-5p
- hsa-miR-509-5p
- hsa-miR-510-3p
- hsa-miR-515-5p
- hsa-miR-5197-5p
- hsa-miR-519d-5p
- hsa-miR-519e-5p
- hsa-miR-548ae-3p
- hsa-miR-548ah-3p
- hsa-miR-548aj-3p
- hsa-miR-548am-3p
- hsa-miR-548aq-3p
- hsa-miR-548at-3p
- hsa-miR-548ay-3p
- hsa-miR-548j-3p
- hsa-miR-548x-3p
- hsa-miR-5582-3p
- hsa-miR-5680
- hsa-miR-5688
- hsa-miR-5695
- hsa-miR-570-3p
- hsa-miR-619-5p
- hsa-miR-630
- hsa-miR-6504-3p
- hsa-miR-6509-5p
- hsa-miR-653-5p
- hsa-miR-6727-3p
- hsa-miR-6741-3p
- hsa-miR-6747-3p
- hsa-miR-6764-5p
- hsa-miR-6790-3p
- hsa-miR-6807-5p
- hsa-miR-6809-3p
- hsa-miR-6821-3p
- hsa-miR-6833-3p
- hsa-miR-6840-3p
- hsa-miR-6890-3p
- hsa-miR-7151-3p
- hsa-miR-7156-3p
- hsa-miR-98-5p
